Organism: Rattus norvegicus
Source: miEAA, GO Annotations indirect mature

microRNAs (2):
rno-miR-181c-5p rno-miR-338-3p

microRNA set: mitochondrial electron transport, cytochrome c to oxygen (GO:0006123)
